# negative regulation of vasculature development involved in avascular cornea development in camera-type eye

Organism: Gallus gallus
Source: Gene Ontology annotations
Aspect: biological process
Evidence codes: IBA biological aspect of ancestor; IEA electronic annotation

Any negative regulation of vasculature development that is involved in developing an avascular cornea of a camera-type eye.

Genes annotated directly (1):
- ANGPTL7 (angiopoietin like 7): involved in, IBA; IEA

Identifier: GO:1901346
Synonyms: down regulation of vasculature development involved in avascular cornea development; down regulation of vasculature development involved in avascular cornea development in camera-type eye; down-regulation of vasculature development involved in avascular cornea development; down-regulation of vasculature development involved in avascular cornea development in camera-type eye; downregulation of vasculature development involved in avascular cornea development; downregulation of vasculature development involved in avascular cornea development in camera-type eye
Parent terms: is a negative regulation of vasculature development; part of avascular cornea development in camera-type eye
